Hypogonadism
Homo sapiens, Harmonizome dataset DISEASES Text-mining Gene-Disease Association Evidence Scores 2025

A gonadal disease that is characterized by diminished functional activity of the gonads. (Human Disease Ontology, DOID_1924)

Set type: disease
Association: gene-disease associations from automated text-mining of biomedical literature
Measurement: association by text-mining

Genes (1099):
GNRH1, KISS1R, ANOS1, KISS1, SHBG, PROKR2, GNRHR, PRL, TAC3, TACR3, POMC, IGF1, NR0B1, PROK2, AMH, CHD7, LEP, INS, FGFR1, FSHB, INSL3, AR, NR5A1, NSMF, POLR3B,
POLR3A, MAGEL2, HS6ST1, CYP19A1, MKRN3, BBS1, RNF216, PTH, PROP1, PDE5A, FGF8, LHCGR, BGLAP, HESX1, ESR1, PDYN, FSHR, GHRH, NDN, BBS10, KLK3, GHRL, TRH, DCAF17, CYP11A1,
GH1, ESX1, CYP17A1, HSD3B1, BBS2, BBS7, SRY, SNRPN, ALMS1, PNPLA6, LEPR, SEMA3A, STAR, HFE, NPY, GH2, PCSK1, IL17RD, BBS5, BBS12, ALB, LHX4, TNFSF11, IL6, HJV,
MC4R, CRH, SLC29A3, OXT, SHOX, BBS4, HSD17B3, OTUD4, SOX10, CSH1, TNFRSF11B, ADIPOQ, FEZF1, AGRP, CCDC141, IGSF10, HAMP, CSH2, NPAP1, IGFBP3, LHX3, FLRT3, BBS9, NPVF, SOX3,
AIRE, POLR3K, SST, SPRY4, GCG, GHR, CRP, SOST, AVP, HSD3B2, TNF, POU1F1, ESR2, IL1B, TFR2, OTX2, PROK1, SEMA3E, NHLH2, RXFP2, FGF17, AMHR2, NPFFR1, PROKR1, REN,
SRD5A2, GHSR, RAB3GAP1, MSTN, BBIP1, CYP21A2, INSR, TTC8, SEMA7A, GPT, FGF23, MKS1, ACE2, TMPRSS2, DMRT1, KL, SNURF, UBE3A, DHRS11, VCX3A, RAB3GAP2, TEX11, WRN, FGF9, NUDT10,
CEP290, RHO, DUSP6, TGFB1, SIM1, SDCCAG8, AKT1, PYY, PLXNA1, SOX9, DMXL2, SOX2, FOXL2, FGF10, DAZ1, STS, CFTR, SYCP3, FGF4, EIF2S3, CD4, ACE, FMR1, TBX19, GLI2,
BMP15, PPARG, WDPCP, FGF3, FGF16, TPO, IL1A, FGF18, DMPK, MTOR, EPO, FGF20, IHH, CARTPT, FGF22, FGF6, SHH, FGF5, MC2R, GNRH2, FGF7, CYP11B1, FOS, IFT172, IFT27,
SRD5A1, WNT4, FANCA, DLK1, NIPA1, PRKACG, PRKACB, ACP5, CTNNB1, AGT, PRKACA, WFS1, GPER1, FGFR2, BDNF, TBC1D20, ACTB, STUB1, TG, TUBGCP5, IFT74, VAX1, TSHB, TP53, PHF6,
PRM2, POLG, MAMLD1, CTNS, BMP4, DHH, NIPA2, GDF9, IL10, GAPDH, PRLR, MCM9, PXDN, PXDNL, GNAS, SLC2A4, FGF2, CUL4B, RETN, GHRHR, WT1, MEN1, TUBB3, MC3R, HSD17B1,
GLP1R, SMAD9, IGSF1, RETNLB, AFP, CPE, NLRP5, FANCC, ATP10A, FANCM, FST, HCRT, GLI3, STRA8, IRS1, MAPK3, SLC40A1, CASP3, IGFBP2, IFNG, GATA4, NOS3, CASR, RECQL4, PCSK2,
SMCHD1, FNDC5, NDNF, CREB1, SH2B1, FANCG, FAM9A, EMX1, SIX3, CYP11B2, RPGRIP1L, NR3C1, PTHLH, RHOA, CYP27A1, IGF2, RUNX2, STAT3, FAM9B, PPARGC1A, CYFIP1, PUDP, NPHP1, FANCD2, SERPINA6,
TMEM67, LIN28B, TACR2, ATP4A, CKM, ATP12A, CCDC28B, SOHLH1, FBXO32, CKMT1B, FGF21, CKMT2, FGF13, CKB, CNBP, SYCP1, KLB, DNAH8, CTLA4, RHCG, DRD2, MRAP2, PMCH, FGFR3, CYP3A4,
CD8A, SYCE1, NLGN4X, LZTFL1, AVPR2, PIK3CA, IL2, CTSK, EGF, GNAQ, FANCI, TWNK, CYP2R1, CCL2, ANKRD31, JAK2, RAB18, TRIM32, FN1, CEP19, SIX6, TAC1, PIK3CG, SERPINE1, COL1A2,
PIK3CD, PIK3CB, USP9Y, PGR, GABRB3, OFD1, AIP, PAX6, WDR11, TH, ZFY, TSPY1, OXTR, SIRT1, SPO11, EMX2, IGFBP1, LHB, LPL, TRIM8, SARM1, SIL1, EDN1, DAZ3, DDX4,
CYP27B1, LRP5, SSTR3, HBE1, OMP, PALM2AKAP2, HSD11B1, HSD11B2, TMPRSS6, FANCL, DAZL, GABRG3, IGF1R, FANCB, SLC39A14, BPY2, DAZ2, MYH14, ARRB1, PRKAR1A, ARSL, CDON, SRC, DPY19L2, TNP2,
GPRC6A, RBM28, TFRC, GPX3, CXCL8, NTN1, UCP1, TSHR, DDX3Y, NPY2R, DPP4, PTPN11, TNP1, PPARA, DLX5, ROBO3, GPX5, FIGLA, MECP2, FGF1, ALX4, PTCH1, FOXO1, POLD1, GPT2,
BMP6, CISD2, SLX4, HSD17B4, SP7, CD68, DNAH1, NFKB1, SLC30A2, GAL, MAF, AHI1, TEX15, APOB, NOS1, ARRB2, GPX8, SSTR5, PPIG, HTR2C, GDNF, ACVR2B, TGM4, PITX1, VCX2,
PLXNA3, PIK3C3, GPX7, GPX6, PMM2, KIT, IL17A, MCM8, SGPL1, NTRK2, SLC39A4, POU5F1, GPX2, ZFPM2, BCL2, SLC30A10, ALDH7A1, OCA2, CDKN1C, ADCY3, ROBO2, POLG2, DKK1, WFDC8, BMP2,
AARS2, PLXND1, JUN, VCY, STAG3, ZNF462, VCY1B, SERPINA7, CDY1, BPY2B, BPY2C, PGM1, GK, PTGS2, GAD2, NGF, GLB1, DMRTC2, IL1RAPL1, GK2, H3-3B, ATM, H3-5, SHOC1, FTO,
CEP164, IAPP, PTPRN, NOBOX, FGFR4, KITLG, PCNA, ARL13B, SCLT1, MSX1, TSPO, H3-4, H3C12, H3C13, ZP3, ALPL, ST13, PNPLA4, NR2F2, FANCF, USP26, CATSPER1, LIPE, NPFF, SLC30A8,
GTPBP6, SCARB1, AKAP4, COQ8A, MEIOB, PRDM13, CD1A, PRLH, HSFY1, ADRB2, RFWD3, CD1E, LEPROT, MCHR1, HBB, NES, IL4, EBF2, BRAF, CHD4, SPATA16, SOCS3, SEMA4D, PRM1, IRF2BPL,
SEMA3F, CP, HTR1A, MT1E, GABRA5, TLR4, POLR1C, CD1B, NKX2-1, IFT20, GLI1, SSTR2, IFNW1, PAX2, GFAP, TRIM63, DMD, SCAPER, HNF1A, TBX3, RAB8A, EGR1, NR3C2, PLP1, CNGA2,
EYA1, TNFRSF25, SLC39A9, SEMA6A, ADCYAP1, CGA, IFT88, WDR19, LMNA, TRIM27, CD274, MAP3K1, EGFR, BRCA1, TACR1, ALPP, SOX8, CDY2A, NTRK1, CBX2, LIF, NTS, SLC30A1, MEI1, CYB5A,
RAB3IP, IRS2, IFNA1, ZFX, MPLKIP, MAOA, BMPR1B, BRCA2, GLCE, HMGCR, HSP90AB1, KCNA3, NR5A2, SLC17A6, IFT80, CYCS, TGIF1, TTC21B, STAT5B, LIN28A, SOX11, CD34, SLC11A2, OPRM1, LOX,
VIP, SMARCA4, HSP90AA1, TSHZ1, SEPTIN8, KIF3A, USP8, TMEM216, PTPRC, GJC2, CC2D2A, SIX5, TBX22, VCX3B, RBMY1A1, APOA1, SLC39A1, SOS1, ZMPSTE24, PPY, HSPA4, CD1C, SLC34A1, SIX1, CDH23,
FANCE, TEX14, RPS6KB1, CHD8, CALM3, SMARCA2, PLG, PLXNB1, MYC, NHLH1, SLC5A2, MYOD1, POTEF, DHCR7, SETX, KDM6A, DIAPH2, HTR2A, GPR45, BAX, LGR4, MMP9, FRS3, ZBTB16, TGM2,
AMELY, ACR, GSK3B, MSH4, SMAD4, SLC30A9, COL1A1, APOE, TTR, TSPAN11, CTDP1, BRWD3, IL18, USP7, CALML6, TOE1, GATA2, SEPTIN6, SEMA3B, SULT2A1, SLIT3, GAD1, SLC30A5, DNAI1, CLCN1,
CDH7, GPR143, CCK, SYP, FAAP100, CD1D, MC1R, ACVR2A, CALML5, KDM5C, CSF3, PITX2, SPP1, GFRA1, FOXO3, IL7, CALML4, TBP, KIF7, CALML3, KCNRG, SLC30A4, APTX, RSPO1, F2,
INHBA, NEUROG3, PENK, CYP24A1, LARS2, WDR35, SETDB1, THY1, ICAM1, ABCD1, NPHP3, CFAP44, PSMC3IP, MYOG, SLC32A1, SSTR1, NPHP4, USB1, AKR1C3, NEUROG1, SLC34A3, GPR173, NAMPT, LHX9, AURKC,
NF1, PTEN, POLA1, IFT140, NEUROD1, GPR161, HELQ, DAZ4, GIP, AGTR1, TMEM18, SEMG1, FLNA, INVS, HNF4A, TBL1X, FOXE1, B2M, USH2A, PRDM9, DICER1, MB, NPFFR2, IER3IP1, VWF,
PAX7, IFT43, IFT52, PDILT, GC, DNAH11, TMEM11, WNT10B, TNFRSF11A, MTHFR, NUCB2, IFT46, RELN, CELF1, STAT5A, FOXG1, RET, SREBF1, IRF6, ATRX, NEGR1, TOR1A, NANOG, UMODL1, SLC39A8,
CUL7, EIF2B2, SPRY2, CSF1, STX16, FXN, IQCB1, PER2, FRAS1, THRB, VCAM1, BMP7, PIWIL4, PIWIL1, PDCD1, ADIPOR1, SLC39A13, FURIN, ADIPOR2, CFAP47, CRY1, HIF1A, KCNQ1, H6PD, ECEL1,
IFNA2, CFAP43, BMPR1A, PDGFRA, TENM2, TUBB4A, CBX7, PTPN1, POLR1D, SEC16B, SLC39A6, APP, RARRES2, CRHR1, PDE3A, FDPS, SMO, IFT54, OTX1, PKD1, GJB2, PLAGL1, GATA3, NCAM1, TGFA,
KSR2, FREM2, SLC6A4, HP, SLC30A7, NANOS2, LHX1, SEPTIN3, TAC4, CATSPER2, SLC2A2, TFAM, PCDH15, CGB5, ERCC3, GJA1, EDNRB, L1CAM, NSMCE4A, PNPLA2, ATXN1, AKT2, ALK, NRP1, GDF15,
PKD2, CDKN2A, DNAH5, HGF, EIF2B4, MAP2K1, ATXN3, HSPA5, HOXA13, FOXP3, RRM2B, CYP2D6, OR5F1, RNPC3, BRWD1, CXCL12, ZPR1, FAAP24, PRPH2, DIO2, MAGEB2, ADGRG2, LHX2, MAOB, SMAD3,
PAX3, IRS4, EIF2AK2, INHBB, CDH20, NFE2L2, ZNF274, TNFRSF10A, SMAD2, ISL1, NR1I2, PNPLA3, TUB, VARS1, GSR, DNMT1, ETV5, DYNC1I2, MBNL1, HPRT1, RPL19, CLDN11, TERF1, UCP2, CST3,
WWOX, AXL, PMFBP1, C14orf39, KMT2D, SEMG2, RABIF, OTP, USP9X, PLXNC1, REP15, YIPF1, GPR39, CD36, NR1H4, BRIP1, GCGR, CANX, GALP, RAD51, ASCL1, COMT, TM7SF3, PHEX, FBN3,
SLCO2A1, MRPS22, CYBRD1, UTF1, EGLN2, FRS2, TEX12, ERCC2, AGO2, POLR3GL, MYO7A, NFATC1, PLAT, CDKN1B, LRP6, IL11, IFT81, RPS4Y2, ZMYND15, UGT2B17, ACVR1, G6PC3, ATG7, TBX6, OMA1,
PNOC, MAGED1, IFNA17, PCSK9, TBX1, AMELX, HFM1, ARID4A, WNT3A, CCND1, HS6ST2, CEBPB, LGI2, EIF2AK3, SULT1C3, SDHB, ABCC8, DMRT2, INHA, ASMTL, HOXB1, ATF6, DNMT3L, SALL4, IFT122,
TDRD9, PLIN1, AVPR1A, UGT2B15, CCL3, SULT1B1, KCNH2, USH1C, CLPP, DCHS1, F3, GCK, PRKG1, IFNA4, GBX2, ERCC4, EVC2, GBA2, SPIDR, AKAP3, IFNA21, DNAH6, KNG1, HS2ST1, SAMD9,
OBSL1, APLN, FDXR, CYBB, MANF, DIO3, EED, ELN, CDH19, KCNK9, PRKN, CREM, NPY5R, MSH5, CXCL10, ALX3, IFNA14, B9D2, IFNA6, TMEM63A, ZNF483, SLC39A5, IFNA5, SNCA, EFNB1,
EHMT1, CDY2B, UBE2T, TGFB3, SULT1E1, TSPYL1, MEST, IRX6, ETFBKMT, TFAP2A, PLXNA4, IFNA10, IFNA16, UTY, NPY1R, SLC16A2, IFNA8, LHX8, DNMT3A, IFNA13, SOD1, SLC26A4, CTCF, WNT5A, MYOM2,
CD163, MAPK8, SULT1C4, SLC30A6, TERT, GAST, DLX2, SPG7, HMOX1, KCNJ11, CSF2, AQP2, IFNA7, TIMP1, GPR101, RPGR, LIPC, DDC, KIF21A, SLC39A10, MBNL2, SLC66A1, LDLR, ARSF
